Organism: Saccharomyces cerevisiae
Source: YeastEnrichr library GO Molecular Function 2018
Set type: genes annotated to a Gene Ontology molecular function

Genes (68):
- ARP7 (Arp7p)
- ARP9 (Arp9p)
- CHD1 (chromatin-remodeling ATPase CHD1)
- CHL1 (DNA helicase)
- DBP9 (ATP-dependent DNA/RNA helicase)
- DMC1 (recombinase DMC1)
- DNA2 (bifunctional ATP-dependent DNA helicase/ssDNA endodeoxyribonuclease DNA2)
- EST3 (telomerase subunit EST3)
- FUN30 (DNA-dependent ATPase FUN30)
- HTL1 (Htl1p)
- IRC3 (double-stranded DNA-dependent ATPase)
- ISW2 (DNA translocase)
- LDB7 (Ldb7p)
- MCM4 (MCM DNA helicase complex subunit MCM4)
- MCM6 (MCM DNA helicase complex subunit MCM6)
- MCM7 (DNA replication licensing factor MCM7)
- MGS1 (ssDNA-dependent ATPase MGS1)
- MSH1 (mismatch repair ATPase MSH1)
- MSH2 (mismatch repair ATPase MSH2)
- MSH3 (mismatch repair protein MSH3)
- MSH4 (MutS family protein MSH4)
- MSH5 (MutS family protein MSH5)
- MSH6 (mismatch repair ATPase MSH6)
- NPL6 (Npl6p)
- RAD16 (DNA repair protein RAD16)
- RAD18 (E3 ubiquitin-protein ligase RAD18)
- RAD26 (DNA-dependent ATPase RAD26)
- RAD3 (TFIIH/NER complex ATP-dependent 5'-3' DNA helicase subunit RAD3)
- RAD5 (DNA helicase RAD5)
- RAD50 (MRX complex DNA-binding subunit)
- RAD51 (recombinase RAD51)
- RAD54 (DNA-dependent ATPase RAD54)
- RAD55 (putative DNA-dependent ATPase RAD55)
- RAD57 (putative DNA-dependent ATPase RAD57)
- RAD6 (E2 ubiquitin-conjugating protein RAD6)
- RAD7 (UV-damaged DNA-binding protein RAD7)
- RDH54 (DNA-dependent ATPase RDH54)
- RRM3 (DNA helicase)
- RSC1 (RSC subunit protein RSC1)
- RSC2 (Rsc2p)
- RSC3 (Rsc3p)
- RSC30 (Rsc30p)
- RSC4 (Rsc4p)
- RSC58 (Rsc58p)
- RSC6 (Rsc6p)
- RSC8 (Rsc8p)
- RSC9 (Rsc9p)
- RTT102 (Rtt102p)
- RVB1 (RuvB family ATP-dependent DNA helicase pontin)
- RVB2 (RuvB family ATP-dependent DNA helicase reptin)
- SEN1 (DNA/RNA helicase SEN1)
- SFH1 (Sfh1p)
- SGS1 (ATP-dependent DNA helicase SGS1)
- SNF11 (Snf11p)
- SNF12 (Snf12p)
- SNF2 (SWI/SNF catalytic subunit SNF2)
- SNF5 (Snf5p)
- SNF6 (Snf6p)
- SSL2 (TFIIH/NER complex ATPase/helicase subunit SSL2)
- STH1 (RSC chromatin remodeling complex ATPase subunit STH1)
- SWI1 (Swi1p)
- SWI3 (Swi3p)
- SWP82 (Swp82p)
- TAF14 (TATA-binding protein-associated factor TAF14)
- TFB1 (TFIIH/NER complex subunit TFB1)
- TFB4 (TFIIH/NER complex subunit TFB4)
- TOP2 (DNA topoisomerase 2)
- ULS1 (translocase ULS1)

Gene list: DNA-dependent ATPase activity (GO:0008094)
